# MP:0002327 abnormal respiratory function

Organism: Mus musculus
Source: Enrichr library MGI Mammalian Phenotype 2017
Set type: genes associated with a phenotype

Genes (11):
- Ache (acetylcholinesterase)
- Adamts7 (ADAM metallopeptidase with thrombospondin type 1 motif 7)
- Atp1a3 (ATPase, Na+/K+ transporting, alpha 3 polypeptide)
- Cisd2 (CDGSH iron sulfur domain 2)
- Cyld (CYLD lysine 63 deubiquitinase)
- Gls (glutaminase)
- Mfap4 (microfibrillar-associated protein 4)
- Nipal3 (NIPA-like domain containing 3)
- Phox2b (paired-like homeobox 2b)
- Pitx3 (paired-like homeodomain transcription factor 3)
- Prkn (parkin RBR E3 ubiquitin protein ligase)
